# protein C-terminal carboxyl O-methyltransferase activity

Organism: Homo sapiens
Source: Gene Ontology annotations
Aspect: molecular function
Evidence codes: IDA direct assay; TAS traceable author statement

Catalysis of the transfer of a methyl group to the oxygen atom of a carboxyl group at the C-terminal of a protein.

Genes annotated directly (1):
- LCMT1 (leucine carboxyl methyltransferase 1): enables, IDA PMID:10600115; TAS PMID:10600115

Further genes annotated to more specific terms (1):
- ICMT (isoprenylcysteine carboxyl methyltransferase)

Identifier: GO:0003880
Synonyms: C-terminal protein carboxyl methyltransferase activity
Parent terms: is a protein carboxyl O-methyltransferase activity
Child terms with annotated genes: protein C-terminal S-isoprenylcysteine carboxyl O-methyltransferase activity (1); protein C-terminal leucine carboxyl O-methyltransferase activity (1)
